isoeugenol
Homo sapiens, Harmonizome dataset CTD Gene-Chemical Interactions

A phenylpropanoid that is an isomer of eugenol in which the allyl substituent is replaced by a prop-1-enyl group. (Chemical Entities of Biological Interest Ontology, CHEBI_18224)

Link: http://ctdbase.org/detail.go?type=chem&acc=C036643
Set type: chemical
Association: gene-chemical associations by manual literature curation
Measurement: association by literature curation

Genes (21):
- RELA (RELA proto-oncogene, NF-kB subunit)
- MAPK3 (mitogen-activated protein kinase 3)
- SOCS3 (suppressor of cytokine signaling 3)
- NFKB1 (nuclear factor kappa B subunit 1)
- IL6 (interleukin 6)
- MAPK1 (mitogen-activated protein kinase 1)
- CDK6 (cyclin dependent kinase 6)
- IFNG (interferon gamma)
- AR (androgen receptor)
- IL2 (interleukin 2)
- NOS2 (nitric oxide synthase 2)
- CCL2 (C-C motif chemokine ligand 2)
- CD274 (CD274 molecule)
- RB1 (RB transcriptional corepressor 1)
- CDKN1B (cyclin dependent kinase inhibitor 1B)
- TNF (tumor necrosis factor)
- AHR (aryl hydrocarbon receptor)
- NFKBIA (NFKB inhibitor alpha)
- IL1A (interleukin 1 alpha)
- ZFP36 (ZFP36 zinc finger CCCH-type)
- CXCL2 (C-X-C motif chemokine ligand 2)
